Organism: Canis lupus familiaris
Source: Gene Ontology annotations
Aspect: molecular function
Evidence codes: IEA electronic annotation

Genes annotated directly (3):
- HIF1AN (hypoxia inducible factor 1 subunit alpha inhibitor): enables, IEA
- PCK1 (phosphoenolpyruvate carboxykinase 1): enables, IEA
- PHYH: enables, IEA

Further genes annotated to more specific terms (117):
- A0A8I3MMC4
- A0A8I3NT99
- A0A8I3NVU3
- A0A8I3PQY0
- A0A8I3Q020
- A0A8I3RXJ7
- ACAN (aggrecan)
- ACOX1 (acyl-CoA oxidase 1)
- ACOX2 (acyl-CoA oxidase 2)
- ACOX3 (acyl-CoA oxidase 3, pristanoyl)
- ACOXL (acyl-CoA oxidase like)
- AKR1C3 (aldo-keto reductase family 1, member C3 (3-alpha hydroxysteroid dehydrogenase, type II))
- ALB (albumin)
- ALOX5AP (arachidonate 5-lipoxygenase activating protein)
- APOC1 (apolipoprotein C1)
- BCAN (brevican)
- CASTOR1 (cytosolic arginine sensor for mTORC1 subunit 1)
- CD22 (CD22 molecule)
- CD44 (CD44 molecule)
- CRABP1
- CYP26A1 (cytochrome P450 family 26 subfamily A member 1)
- CYP26B1 (cytochrome P450 family 26 subfamily B member 1)
- DBT (dihydrolipoamide branched chain transacylase E2)
- EGLN1 (egl-9 family hypoxia inducible factor 1)
- EGLN2 (egl-9 family hypoxia inducible factor 2)
- EGLN3 (egl-9 family hypoxia inducible factor 3)
- EPDR1 (ependymin related 1)
- FABP1
- FABP2
- FABP4
- FABP9
- FFAR4
- FTCD (formimidoyltransferase cyclodeaminase)
- FURIN
- GCLC (glutamate-cysteine ligase catalytic subunit)
- GLDC (glycine decarboxylase)
- GLRA1 (glycine receptor alpha 1)
- GLRA2 (glycine receptor alpha 2)
- GLRA3 (glycine receptor alpha 3)
- GLRA4 (glycine receptor alpha 4)
- GLRB (glycine receptor beta)
- GNMT (glycine N-methyltransferase)
- GPR143 (G protein-coupled receptor 143)
- GRIN1 (glutamate ionotropic receptor NMDA type subunit 1)
- GRIN2B (glutamate ionotropic receptor NMDA type subunit 2B)
- GRIN3A (glutamate ionotropic receptor NMDA type subunit 3A)
- GRM7 (glutamate metabotropic receptor 7)
- HAPLN1 (hyaluronan and proteoglycan link protein 1)
- HAPLN2 (hyaluronan and proteoglycan link protein 2)
- HAPLN4 (hyaluronan and proteoglycan link protein 4)
- HLCS (holocarboxylase synthetase)
- HMMR (hyaluronan mediated motility receptor)
- HNF4A (hepatocyte nuclear factor 4 alpha)
- ID3 (inhibitor of DNA binding 3)
- IMPG2 (interphotoreceptor matrix proteoglycan 2)
- ITIH2 (inter-alpha-trypsin inhibitor heavy chain 2)
- LAYN (layilin)
- LOC100686507 (fatty acid-binding protein, adipocyte-like)
- LOC100686511 (myeloid cell surface antigen CD33)
- LOC102152131 (sialic acid-binding Ig-like lectin 14)
- LOC119881386 (sialic acid-binding Ig-like lectin 13)
- LOC476396 (sialic acid-binding Ig-like lectin 5)
- LOC484343 (sialic acid-binding Ig-like lectin 10)
- LOC487015 (myelin P2 protein)
- LOC609612 (folate receptor alpha)
- LYVE1 (lymphatic vessel endothelial hyaluronan receptor 1)
- MTHFS (methenyltetrahydrofolate synthetase)
- NAPEPLD (N-acyl phosphatidylethanolamine phospholipase D)
- NCAN (neurocan)
- NOD2 (nucleotide binding oligomerization domain containing 2)
- NOS2 (nitric oxide synthase 2)
- NR1H4 (nuclear receptor subfamily 1 group H member 4)
- OGFOD1 (2-oxoglutarate and iron dependent oxygenase domain containing 1)
- OGFOD2 (2-oxoglutarate and iron dependent oxygenase domain containing 2)
- OGFOD3 (2-oxoglutarate and iron dependent oxygenase domain containing 3)
- P3H1 (prolyl 3-hydroxylase 1)
- P3H2 (prolyl 3-hydroxylase 2)
- P3H3 (prolyl 3-hydroxylase 3)
- P4HA1 (prolyl 4-hydroxylase subunit alpha 1)
- P4HA2 (prolyl 4-hydroxylase subunit alpha 2)
- P4HA3 (prolyl 4-hydroxylase subunit alpha 3)
- P4HTM (prolyl 4-hydroxylase, transmembrane)
- PC (pyruvate carboxylase)
- PLA2G1B (phospholipase A2 group IB)
- PLOD1 (procollagen-lysine,2-oxoglutarate 5-dioxygenase 1)
- PLOD2 (procollagen-lysine,2-oxoglutarate 5-dioxygenase 2)
- PLOD3 (procollagen-lysine,2-oxoglutarate 5-dioxygenase 3)
- PPARD (peroxisome proliferator activated receptor delta)
- PRR7 (proline rich 7, synaptic)
- PSAP (prosaposin)
- PTGDS (prostaglandin D2 synthase)
- PYGL (glycogen phosphorylase L)
- RARA
- RBP1 (retinol binding protein 1)
- RBP7 (retinol binding protein 7)
- RTN4R (reticulon 4 receptor)
- SCP2 (sterol carrier protein 2)
- SELE (selectin E)
- SELL (selectin L)
- SERPINA5 (serpin family A member 5)
- SESN1 (sestrin 1)
- SESN2 (sestrin 2)
- SESN3 (sestrin 3)
- SIGLEC11
- SLC19A1 (solute carrier family 19 member 1)
- SLC7A6 (solute carrier family 7 member 6)
- STAB1 (stabilin 1)
- STAB2 (stabilin 2)
- SUSD5 (sushi domain containing 5)
- THNSL2 (threonine synthase like 2)
- TM4SF5 (transmembrane 4 L six family member 5)
- TNFAIP6 (TNF alpha induced protein 6)
- TNFRSF11B (TNF receptor superfamily member 11b)
- UBR1 (ubiquitin protein ligase E3 component n-recognin 1)
- UCP1 (uncoupling protein 1)
- VCAN (versican)
- VDR (vitamin D receptor)

GO term: carboxylic acid binding
Binding to a carboxylic acid, an organic acid containing one or more carboxyl (COOH) groups or anions (COO-).
Identifier: GO:0031406
Parent terms: is a anion binding; is a organic acid binding
Child terms with annotated genes: hyaluronic acid binding (17); folic acid binding (4); glycine binding (9); glutamate binding (2); L-ascorbic acid binding (17); monocarboxylic acid binding (42); sialic acid binding (12); arginine binding (4); icosanoid binding (1); L-leucine binding (4); serine binding (2); L-DOPA binding (1); L-tyrosine binding (1); heparan sulfate binding (2); ganglioside GM1 binding (3); ganglioside GM2 binding (1); ganglioside GT1b binding (2); ganglioside GP1c binding (1)
